Organism: Homo sapiens
Source: miEAA, GO Annotations indirect mature

microRNAs (282):
hsa-let-7a-2-3p, hsa-let-7a-5p, hsa-let-7b-5p, hsa-let-7c-5p, hsa-let-7d-3p, hsa-let-7d-5p, hsa-let-7e-3p, hsa-let-7e-5p, hsa-let-7f-5p, hsa-let-7g-3p, hsa-let-7g-5p, hsa-let-7i-5p, hsa-miR-106a-5p, hsa-miR-106b-5p, hsa-miR-1224-3p, hsa-miR-1233-5p, hsa-miR-1234-3p, hsa-miR-1245a, hsa-miR-1245b-3p, hsa-miR-1247-3p, hsa-miR-1273c, hsa-miR-1273h-5p, hsa-miR-1285-3p, hsa-miR-1289, hsa-miR-129-5p,
hsa-miR-1304-3p, hsa-miR-1307-3p, hsa-miR-132-3p, hsa-miR-134-3p, hsa-miR-142-5p, hsa-miR-143-3p, hsa-miR-149-3p, hsa-miR-150-5p, hsa-miR-17-3p, hsa-miR-17-5p, hsa-miR-181a-3p, hsa-miR-181a-5p, hsa-miR-1827, hsa-miR-186-3p, hsa-miR-190a-3p, hsa-miR-1910-3p, hsa-miR-192-5p, hsa-miR-196a-3p, hsa-miR-196a-5p, hsa-miR-199a-5p, hsa-miR-199b-5p, hsa-miR-204-3p, hsa-miR-2052, hsa-miR-20a-5p, hsa-miR-20b-5p,
hsa-miR-21-5p, hsa-miR-210-3p, hsa-miR-2115-5p, hsa-miR-212-3p, hsa-miR-219b-3p, hsa-miR-223-5p, hsa-miR-24-3p, hsa-miR-2467-3p, hsa-miR-25-5p, hsa-miR-2681-5p, hsa-miR-27b-5p, hsa-miR-297, hsa-miR-302a-3p, hsa-miR-302b-3p, hsa-miR-302c-3p, hsa-miR-302d-3p, hsa-miR-302e, hsa-miR-302f, hsa-miR-30a-5p, hsa-miR-30b-3p, hsa-miR-30c-1-3p, hsa-miR-30c-2-3p, hsa-miR-3136-3p, hsa-miR-3156-5p, hsa-miR-3177-5p,
hsa-miR-3178, hsa-miR-3187-5p, hsa-miR-3192-5p, hsa-miR-3198, hsa-miR-326, hsa-miR-330-5p, hsa-miR-33a-5p, hsa-miR-3529-3p, hsa-miR-3612, hsa-miR-3613-3p, hsa-miR-3664-3p, hsa-miR-3664-5p, hsa-miR-3671, hsa-miR-3682-3p, hsa-miR-3683, hsa-miR-3689a-3p, hsa-miR-3689b-3p, hsa-miR-3689c, hsa-miR-371a-5p, hsa-miR-371b-5p, hsa-miR-372-3p, hsa-miR-372-5p, hsa-miR-373-3p, hsa-miR-373-5p, hsa-miR-378a-5p,
hsa-miR-383-3p, hsa-miR-3924, hsa-miR-3929, hsa-miR-4252, hsa-miR-4284, hsa-miR-4294, hsa-miR-4302, hsa-miR-4305, hsa-miR-4309, hsa-miR-4314, hsa-miR-4327, hsa-miR-4433a-3p, hsa-miR-4458, hsa-miR-4478, hsa-miR-4486, hsa-miR-4500, hsa-miR-4505, hsa-miR-4508, hsa-miR-452-5p, hsa-miR-4534, hsa-miR-4537, hsa-miR-4638-5p, hsa-miR-4639-3p, hsa-miR-4646-5p, hsa-miR-4648,
hsa-miR-4649-3p, hsa-miR-4654, hsa-miR-4662a-5p, hsa-miR-4676-3p, hsa-miR-4695-5p, hsa-miR-4699-3p, hsa-miR-4708-5p, hsa-miR-4712-5p, hsa-miR-4722-5p, hsa-miR-4728-5p, hsa-miR-4731-5p, hsa-miR-4768-3p, hsa-miR-4769-5p, hsa-miR-4770, hsa-miR-4777-5p, hsa-miR-4793-3p, hsa-miR-4797-5p, hsa-miR-485-5p, hsa-miR-5011-5p, hsa-miR-508-5p, hsa-miR-5089-5p, hsa-miR-510-3p, hsa-miR-510-5p, hsa-miR-511-3p, hsa-miR-512-3p,
hsa-miR-512-5p, hsa-miR-514a-5p, hsa-miR-5186, hsa-miR-5189-5p, hsa-miR-518a-5p, hsa-miR-518d-5p, hsa-miR-518e-5p, hsa-miR-518f-5p, hsa-miR-519a-5p, hsa-miR-519b-5p, hsa-miR-519c-5p, hsa-miR-519d-3p, hsa-miR-520a-3p, hsa-miR-520b-3p, hsa-miR-520c-3p, hsa-miR-520c-5p, hsa-miR-520d-3p, hsa-miR-520e-3p, hsa-miR-520g-3p, hsa-miR-520h, hsa-miR-522-5p, hsa-miR-523-5p, hsa-miR-526a-5p, hsa-miR-526b-3p, hsa-miR-527,
hsa-miR-541-3p, hsa-miR-548a-5p, hsa-miR-548aa, hsa-miR-548ab, hsa-miR-548ad-5p, hsa-miR-548ae-5p, hsa-miR-548ak, hsa-miR-548am-5p, hsa-miR-548ap-3p, hsa-miR-548ap-5p, hsa-miR-548aq-5p, hsa-miR-548ar-5p, hsa-miR-548as-3p, hsa-miR-548as-5p, hsa-miR-548at-3p, hsa-miR-548au-5p, hsa-miR-548av-5p, hsa-miR-548ay-3p, hsa-miR-548ay-5p, hsa-miR-548b-5p, hsa-miR-548bb-5p, hsa-miR-548c-5p, hsa-miR-548d-5p, hsa-miR-548h-5p, hsa-miR-548i,
hsa-miR-548j-5p, hsa-miR-548k, hsa-miR-548l, hsa-miR-548o-5p, hsa-miR-548t-3p, hsa-miR-548w, hsa-miR-548y, hsa-miR-556-5p, hsa-miR-5584-3p, hsa-miR-5585-3p, hsa-miR-5585-5p, hsa-miR-5586-3p, hsa-miR-5586-5p, hsa-miR-5589-5p, hsa-miR-559, hsa-miR-5590-3p, hsa-miR-567, hsa-miR-5683, hsa-miR-5692a, hsa-miR-578, hsa-miR-5787, hsa-miR-6083, hsa-miR-6088, hsa-miR-612, hsa-miR-615-3p,
hsa-miR-616-5p, hsa-miR-619-5p, hsa-miR-640, hsa-miR-6499-3p, hsa-miR-650, hsa-miR-6506-5p, hsa-miR-6511a-5p, hsa-miR-6512-3p, hsa-miR-6513-3p, hsa-miR-6514-5p, hsa-miR-663b, hsa-miR-665, hsa-miR-6720-5p, hsa-miR-6731-5p, hsa-miR-6778-3p, hsa-miR-6778-5p, hsa-miR-6779-5p, hsa-miR-6780a-5p, hsa-miR-6785-5p, hsa-miR-6787-3p, hsa-miR-6788-5p, hsa-miR-6790-3p, hsa-miR-6794-3p, hsa-miR-6799-5p, hsa-miR-6806-5p,
hsa-miR-6808-5p, hsa-miR-6821-3p, hsa-miR-6844, hsa-miR-6849-3p, hsa-miR-6860, hsa-miR-6867-5p, hsa-miR-6878-5p, hsa-miR-6883-5p, hsa-miR-6884-5p, hsa-miR-6893-5p, hsa-miR-7106-5p, hsa-miR-7107-5p, hsa-miR-7108-5p, hsa-miR-7114-5p, hsa-miR-7155-3p, hsa-miR-7160-5p, hsa-miR-759, hsa-miR-766-3p, hsa-miR-770-5p, hsa-miR-7703, hsa-miR-7977, hsa-miR-8054, hsa-miR-8055, hsa-miR-8079, hsa-miR-8082,
hsa-miR-8085, hsa-miR-887-5p, hsa-miR-892c-3p, hsa-miR-93-5p, hsa-miR-939-3p, hsa-miR-940, hsa-miR-98-5p

microRNA set: interkinetic nuclear migration (GO:0022027)
